Organism: Danio rerio
Source: Gene Ontology annotations
Aspect: biological process
Evidence codes: IBA biological aspect of ancestor; IMP mutant phenotype

Genes annotated directly (2):
- plekho1a (pleckstrin homology domain containing O1a): involved in, IBA
- plekho1b (pleckstrin homology domain containing O1b): acts upstream of or within, IMP PMID:22553210 | involved in, IBA

Further genes annotated to more specific terms (4):
mapk14a, mapk14b, ripor2, tmem182a

GO term: regulation of myoblast fusion
Any process that modulates the frequency, rate or extent of myoblast fusion.
Identifier: GO:1901739
Parent terms: is a regulation of syncytium formation by plasma membrane fusion
Regulates: regulates myoblast fusion
Child terms with annotated genes: negative regulation of myoblast fusion (1); positive regulation of myoblast fusion (3)
